Organism: Homo sapiens
Source: Probes & Drugs

Targets (4):
- PTGER1 (prostaglandin E receptor 1): antagonist; biochemical pActivity 8.6; cellular pActivity 8.6
- CYP2C9 (cytochrome P450 family 2 subfamily C member 9): biochemical pActivity 4.72
- CYP3A4 (cytochrome P450 family 3 subfamily A member 4): biochemical pActivity 4.05
- CYP2C19 (cytochrome P450 family 2 subfamily C member 19): biochemical pActivity 4.21

Compound: GW 848687X
